Organism: Homo sapiens
Source: Probes & Drugs

Targets (65):
- SLC6A2 (solute carrier family 6 member 2): biochemical pActivity 5.11
- IDO1 (indoleamine 2,3-dioxygenase 1): cellular pActivity 4.21
- NR1I2 (nuclear receptor subfamily 1 group I member 2): biochemical pActivity 4.87; cellular pActivity 4.83
- ADRA2A (adrenoceptor alpha 2A): biochemical pActivity 4.99
- GABRG2 (gamma-aminobutyric acid type A receptor subunit gamma2): cellular pActivity 5.17
- ABCB11 (ATP binding cassette subfamily B member 11): biochemical pActivity 5.23; cellular pActivity 5.38
- ADRA1A (adrenoceptor alpha 1A): biochemical pActivity 4.9; cellular pActivity 5.4
- RECQL (RecQ like helicase): biochemical pActivity 4.43
- TBXA2R (thromboxane A2 receptor): cellular pActivity 4.75
- PTPN1 (protein tyrosine phosphatase non-receptor type 1): biochemical pActivity 4.26
- DRD3 (dopamine receptor D3): biochemical pActivity 5.21
- SLC29A1 (solute carrier family 29 member 1 (Augustine blood group)): inhibitor
- CYP2C9 (cytochrome P450 family 2 subfamily C member 9): cellular pActivity 5.4
- MAPT (microtubule associated protein tau): biochemical pActivity 4.7
- ESRRG (estrogen related receptor gamma): inverse agonist
- MAPK1 (mitogen-activated protein kinase 1): biochemical pActivity 5.91
- GABRA2 (gamma-aminobutyric acid type A receptor subunit alpha2): cellular pActivity 5.17
- PGR (progesterone receptor): biochemical pActivity 5.12
- NR1I3 (nuclear receptor subfamily 1 group I member 3): biochemical pActivity 5.47
- GABRB2 (gamma-aminobutyric acid type A receptor subunit beta2): cellular pActivity 5.17
- CACNA1C (calcium voltage-gated channel subunit alpha1 C): biochemical pActivity 4.68; cellular pActivity 5.56
- MAOA (monoamine oxidase A): biochemical pActivity 4.98
- CHRM2 (cholinergic receptor muscarinic 2): biochemical pActivity 4.75; cellular pActivity 4.55
- SLC6A3 (solute carrier family 6 member 3): biochemical pActivity 4.84
- RARG (retinoic acid receptor gamma): cellular pActivity 4.77
- PPARG (peroxisome proliferator activated receptor gamma): agonist; biochemical pActivity 6.3; cellular pActivity 6.27; drug target
- PDE4A (phosphodiesterase 4A): biochemical pActivity 5.31
- ESRRA (estrogen related receptor alpha): inverse agonist
- TBXAS1 (thromboxane A synthase 1): cellular pActivity 5.53
- RORC (RAR related orphan receptor C): biochemical pActivity 4.8
- IDO2 (indoleamine 2,3-dioxygenase 2): cellular pActivity 5.35
- AKR1B1 (aldo-keto reductase family 1 member B): biochemical pActivity 5.69
- AGTR1 (angiotensin II receptor type 1): biochemical pActivity 4.81
- MAOB (monoamine oxidase B): biochemical pActivity 5.68
- OPRK1 (opioid receptor kappa 1): biochemical pActivity 4.75
- ADRA2C (adrenoceptor alpha 2C): biochemical pActivity 4.62
- ABCC4 (ATP binding cassette subfamily C member 4 (PEL blood group)): cellular pActivity 4.21
- TRPM3 (transient receptor potential cation channel subfamily M member 3): blocker
- HTR2B (5-hydroxytryptamine receptor 2B): cellular pActivity 5.88
- CHRM1 (cholinergic receptor muscarinic 1): cellular pActivity 5.29
- PTGS2 (prostaglandin-endoperoxide synthase 2): biochemical pActivity 5.52
- ADRB1 (adrenoceptor beta 1): biochemical pActivity 4.7
- PTGS1 (prostaglandin-endoperoxide synthase 1): biochemical pActivity 5.23
- HTR2A (5-hydroxytryptamine receptor 2A): cellular pActivity 5.55
- ADRA2B (adrenoceptor alpha 2B): biochemical pActivity 4.54
- GABRA1 (gamma-aminobutyric acid type A receptor subunit alpha1): cellular pActivity 5.17
- OPRM1 (opioid receptor mu 1): biochemical pActivity 4.85
- AR (androgen receptor): biochemical pActivity 5.24
- ADORA3 (adenosine A3 receptor): biochemical pActivity 5.28; cellular pActivity 5.4
- PDE4D (phosphodiesterase 4D): biochemical pActivity 5.54
- FOXM1 (forkhead box M1): biochemical pActivity 7.28
- HTR1A (5-hydroxytryptamine receptor 1A): biochemical pActivity 4.59; cellular pActivity 5.16
- RARB (retinoic acid receptor beta): cellular pActivity 4.54
- ACSL4 (acyl-CoA synthetase long chain family member 4): inhibitor
- PDE3A (phosphodiesterase 3A): biochemical pActivity 5.08
- MEN1 (menin 1): biochemical pActivity 4.7
- UGT1A6 (UDP glucuronosyltransferase family 1 member A6): biochemical pActivity 4.7
- ABCC3 (ATP binding cassette subfamily C member 3): cellular pActivity 4.51
- ALOX15 (arachidonate 15-lipoxygenase): biochemical pActivity 4.7
- DRD1 (dopamine receptor D1): biochemical pActivity 5.07
- NR3C1 (nuclear receptor subfamily 3 group C member 1): biochemical pActivity 5.2
- SERPINE1 (serpin family E member 1): antagonist
- CA2 (carbonic anhydrase 2): cellular pActivity 6.01
- KMT2A (lysine methyltransferase 2A): biochemical pActivity 4.7
- NR1H4 (nuclear receptor subfamily 1 group H member 4): biochemical pActivity 5.43

Compound: TROGLITAZONE
